CXCL11
Homo sapiens, miEAA, miRTarBase mature

microRNAs (8):
hsa-miR-4511, hsa-miR-30c-5p, hsa-miR-30a-5p, hsa-miR-30b-5p, hsa-miR-6835-3p, hsa-miR-548b-3p, hsa-miR-30e-5p, hsa-miR-30d-5p
